# DNA topoisomerase type II (double strand cut, ATP-hydrolyzing) activity

Organism: Danio rerio
Source: Gene Ontology annotations
Aspect: molecular function
Evidence codes: IBA biological aspect of ancestor; IEA electronic annotation; ISS sequence or structural similarity

Catalysis of a DNA topological transformation by transiently cleaving a pair of complementary DNA strands to form a gate through which a second double-stranded DNA segment is passed, after which the severed strands in the first DNA segment are rejoined, driven by ATP hydrolysis. The enzyme changes the linking number in multiples of 2.

Genes annotated directly (2):
- top2a (DNA topoisomerase II alpha): enables, IEA; ISS; IBA
- top2b (DNA topoisomerase II beta): enables, IEA; ISS; IBA

Identifier: GO:0003918
Synonyms: DNA topoisomerase type II activity
Parent terms: is a DNA topoisomerase activity; is a ATP-dependent activity, acting on DNA
